Organism: Homo sapiens
Source: DSigDB
Evidence: Therapeutic Target Database

Inhibitor (4):
CHRNA7, CHRNB4, CHRFAM7A, CHRNB2

Compound: CHEMBL265198
